HSFY2 (heat shock transcription factor Y-linked 2)
Homo sapiens, ChEA3 tissue library, pancreas

Content: genes co-expressed with the factor in samples of this tissue

Co-expressed genes (300):
OCM, KIR2DS1, ENTHD1, TRBV7-2, TRPC2, PGLYRP1, CTB-31N19.4, ACTR6P1, OR13C6P, IGKV2D-23, RP11-781M16.1, FABP5P10, TRAJ23, AC011515.2, IGKV2D-24, DEFA8P, RP11-241J12.3, CH17-64J14.6, RP11-429P7.1, KIR2DS4, CLEC2L, GS1-345D13.1, HEATR9, SPINK8, TATDN2P1,
TMSB4XP1, GSTA6P, RP11-290H9.2, AP000705.8, BCAS2P1, KIR3DS1, ELANE, RSU1, AC006116.22, TRAV12-2, RP11-320A16.1, ACTG1P22, CLEC20A, GPC5, LRRC77P, MTATP8P1, CNBD1, RP11-382M14.1, CCR2, BPIFB3, TREML4, RP4-576H24.2, CAMP, THEM5, NDST3,
CCDC175, OR13D3P, DDX11L10, CRYBB2, RP11-181C21.4, CTD-3088G3.4, PVALB, CTD-2547E10.3, CLK2P1, SMPD4P1, ANTXRLP1, TRAV8-6, RP11-720N19.1, MED12L, TBATA, CIB3, ANGPT1, CASP5, LY6G6F, TRIM49D2, ANKRD18DP, TRBV8-2, FAM185BP, MORC1, AC003002.4,
OST4, NEXN, GP1BB, ACRBP, PKHD1L1, MAX, CTD-3105H18.16, IGHV3-53, DYTN, RNASE2, SLC9A9, SPX, QTMAN, RP11-404O13.4, ACCSL, RP11-335G20.7, TRPC6, CCL5, GLRA4, RGS18, TRBV6-5, GASK1A, OR5AO1P, AC016700.6, CLK3P2,
PPBP, AC004076.9, MAP3K7CL, CPNE5, RP11-748H22.1, NRGN, TMSB4Y, GGTA1P, KIF2A, GP1BA, CLEC1B, CH17-264B6.3, RP11-330H6.5, TRAV1-2, RP11-798K23.5, MYL4, RP3-370M22.8, RP11-142C4.5, KLHDC1, RP11-131O15.2, SAMD14, RP11-1180F24.1, MPIG6B, ENPP7P10, GRAP2,
RP4-777O23.3, RAP1BP1, TRGV8, GP5, CC2D2B, SH3BGRL, FABP5P3, EHD3, MTRNR2L2, RP11-777B9.5, TUBA8, PRKAR2B, TRBV10-3, SEMA4D, SBSPON, GTF2A1L, RP11-274B21.5, PF4, LOC100421166, TRBV7-5, ARHGAP6, LSMEM1, DNM3, TREML1, PGBD4P1,
ITGB3, SEC14L5, AKAP19, COL24A1, UIMC1, RETN, BEND2, MORC3, NAT8B, RAP1B, MT-ND1, GLCE, KIR2DL1, TEC, ALOX12, ITGA2B, DMC1, CMTM5, MLH3, MTURN, MSH4, PTGER4P3, MCUR1, APLF, RPL4P6,
FCER1G, GFI1B, METTL21EP, SH2D1B, GP6, LIMS1, ACVR2A, PCGF5, ADORA3, GNAZ, TRAV14DV4, RP11-54D18.4, SLC24A3, AF146191.1, F13A1, GP9, MPO, H2AC15, DDX11L9, PILRA, GNG11, NLK, PSTPIP2, CAVIN2, AC115617.2,
PTPN12, SCLT1, P2RY12, RARRES2P4, CMTM2, H3C10, ELOVL7, ARPC4-TTLL3, CTD-2547E10.6, CD226, XXBAC-BCX360G3.2, XXBAC-BPG554J19.2, CDC14B, EGF, MMD, BTNL10P, NT5C3A, SIGLEC7, CD36, AMPD1, CFAP161, CDYL2, GCSAML, CST7, RP11-632K20.7,
SNAP23, GMPR, LGALS12, SH3BGRL2, TUBB1, DNAI4, PMS2P6, MCEMP1, ARHGAP10, GJA6P, P2RY13, ODAD2P1, RGS10, RGS6, KLF1, TLK1, JAM3, ABCC4, RP11-578F21.9, AC093642.5, CLHC1, NDUFAF4P3, TRBV28, DLEU7, ANO2,
FGL2, WIPF1, PTGES3L-AARSD1, PTPRA, CRPPA, CHRNA2, RAB11A, BIN2, DAPP1, WDR44, OR2L13, FRMD3, CTD-2535L24.2, H1-6, TEX21P, JAK2, CD96, PTGS1, FAM13B, GNG8, SLFN14, FAXDC2, TSPAN33, ENKUR, IGLV3-27,
SAXO6, RP11-294C11.5, RAB37, H2BC9, MEF2C, AVPR1A, CCDC92, RAB8A, TXK, CNST, STON2, UBE2Q2, TLR5, AC079325.6, PLA2G12A, USP9YP14, IRAK3, SPDYC, MBNL1, BP-2168N6.3, SUSD1, MARCHF2, OR2B6, RUFY1, IGKV1OR2-11
